# NEUROOCULAR SYNDROME 1

Organism: Homo sapiens
Source: Rat Genome Database disease ontology annotations
Evidence codes: IAGP association of genotype and phenotype

This is a disease that encompasses a broad spectrum of overlapping anomalies, with developmental delay or impaired intellectual development and eye abnormalities that show marked variability.

Genes annotated directly (1):
- PRR12 (proline rich 12): IAGP from ClinVar; IAGP from OMIM; IAGP from ClinVar PMID:25741868; 2 more

Identifier: DOID:9004543
Synonyms: PRR12-RELATED CONDITION
Parent terms: is a Neuroocular syndrome
